Pathway: formaldehyde oxidation I
Species: Mus musculus
Database: MouseCyc, ConsensusPathDB

Genes (5):
- G6pd2 (glucose-6-phosphate dehydrogenase 2)
- G6pdx (glucose-6-phosphate dehydrogenase X-linked)
- Gpi1 (glucose-6-phosphate isomerase 1)
- H6pd (hexose-6-phosphate dehydrogenase (glucose 1-dehydrogenase))
- Pgls (6-phosphogluconolactonase)
